# REST (part 2 of 4)

Organism: Homo sapiens
Source: Harmonizome dataset ENCODE Transcription Factor Targets
Set type: transcription factor
Association: target gene-transcription factor associations by binding of transcription factor near transcription start site of gene
Measurement: transcription factor DNA-binding by ChIP-seq

RE1-silencing transcription factor. This gene encodes a transcriptional repressor that represses neuronal genes in non-neuronal tissues. It is a member of the Kruppel-type zinc finger transcription factor family. It represses transcription by binding a DNA sequence element called the neuron-restrictive silencer element. The protein is also found in undifferentiated neuronal progenitor cells and it is thought that this repressor may act as a master negative regular of neurogenesis. Alternatively spliced transcript variants have been described [provided by RefSeq, Jul 2010] (NCBI Entrez Gene Database, 5978)

Genes, continued:
CRACR2A, MCRS1, FGD2, LRRC41, LOC100129620, ATP6V1H, DNER, CSNK1G3, MIR1257, EMC9, AA06, LPAR2, RBM27, DHX35, FAM131A, MCMBP, CCDC7, RALA, HSPB9, PRR13, MRPL4, DUSP1, LOC400620, APOB, PSMB1,
MIR1247, CCL17, LOC100506844, GAS6, PMS2P5, ENTREP3, CCL3, ERVFRD-1, GIGYF2, KLHL6, ELMOD2, CPSF4L, SACK1C, PAICS, ADGRV1, HPCA, ASCC2, PYGB, DNTTIP2, BICD2, RIOX2, CXCR4, BHLHA15, POLR2I, PDHB,
PRRT4, MCRIP1, FRMD8, BSX, ARL6, KCTD21, C14orf180, MGAT2, CKAP5, AGPAT2, ACOT11, AURKB, FKBP14, EDC4, DHPS, ARMH1, FAM117B, MIR24-2, OSR2, COX7C, GSTT2B, MAP6, CFAP221, SLIRP-OT1, LINC03040,
KMT2E, CDCA7L, GNS, CDKN1B, MAP3K21, MIR3615, PTP4A3, CEBPZ, MAF, CTXN2, RCE1, B4GALT7, ACSL6, DNAJB1, NQO1, MIR300, GDI2, LFNG, GPATCH8, ERC2, LANCL1, FAT1, NONO, MEMO1, NFE2L3,
GATC, CBLN4, IGSF9B, HNRNPC, MTF1, HTATIP2, NPRL2, HSF2BP, F3, CLDN7, ASXL2, BICDL1, C2orf76, BAG3, AFMID, KLF13, STMP1, NKX1-2, ERO1B, MVB12A, CCT6A, CABYR, LOC100507600, RAP2B, ATP6V0E1,
AP3B1, NENF, C19orf25, POGLUT3, PEF1, FBXO5, FZD2, DGKZ, BFAR, DNMBP-AS1, CGB8, PHAF1, MRPS2, PMS1, CCAR2, HTR7P1, MIR1282, HIP1R, APOBEC3H, IGSF22, H2AC4, H2AC18, IER3, DAB2, DUSP15,
PRKN, REM2, HMG20B, PAK1IP1, MTR, AP4E1, CNTN1, PRMT5, CHM, KRTAP10-1, CCDC122, PPP1CC, RASL10B, NDFIP2, FNBP1L, MTFP1, AKR1C1, HOXD11, LOC441242, GEM, H2AC13, RDH11, PTPRQ, HACD1, MIR575,
PPP2R1A, PRKAR2B, IL4I1, ING2, FAM53C, COXFA4L3, CAMSAP2, ARID5A, MIR572, PHKG1, LCORL, BLM, C1GALT1, APOBEC3B, LHFPL2, CCDC22, ID2, MGRN1, CHD4, GULP1, PRMT8, DNAH12, MRPS10, DOCK4, DKKL1,
BRPF1, PTENP1, BTBD10, MRPL2, PLEKHG4, GPAT3, MGAT1, LOC100506990, ADAMTS3, BROX, COX4I1, H1-4, OSBPL9, KXD1, C18orf32, FAM138B, JUN, KCNK3, CAMK2A, LEF1, CACNG6, ESS2, CCDC138, LINC00460, ATG4C,
NUDT9, INPP5B, FGFBP3, ORC1, LOC284648, LOC100507250, MIR193B, AKAP13, BEX3, CFL1, HP1BP3, DUSP12, PITX3, HYPK, CYYR1, DNAJA2, CCDC57, DDX39A, FNDC5, RADIL, KDM4D, DNAJC27, PDCD10, MAGI2, FCMR,
PLEKHG6, IPO7, ERI2, ADCK2, ATG16L2, CX3CL1, GPRC5B, CP, LUC7L, OSBPL3, ALOX15P1, NUDCD2, NMS, NDUFA11, BDKRB2, DTX1, KIFC1, OR4X2, CREB3, NUPR2, COPG2, PGLS, LMTK1, C6orf118, RCOR2,
MAN2A2, APOC2, KDM7A, BOC, ADA, CIP2A, FABP7, FAM163B, PRR15, CFL2, RAB39B, H4C13, LINC00526, RBM15B, PTPN18, GLB1, CNN1, LOC285626, CFAP263, MIR3180-3, PKDCC, FXYD6, CDC40, GYPC, PLXNA1,
MGMT, LOC151484, INAFM1, ENKD1, ATP5MC3, CELSR2, SMIM45, CALM3, CARNS1, CHST14, ORAI3, POP5, PZP2P, FLJ44511, MYT1, CTDP1, MIR3662, MOB3B, PIGQ, CDH18, PDE5A, LY9, CYB561, FMN1, ATRNL1,
FADD, DDIAS, BATF, MEX3C, IL10RB, GTF2IRD2B, AGGF1, DGKA, FGFR2, BNC2, ARHGAP10, EEF2K, CPSF6, KLHL35, IBA57, HOXA1, EPN3, PREX2, MIR3187, CD38, DCDC1, NXPH4, PDZRN3, PUF60, AQP11,
PAN2, NME4, LTN1, EXOSC3, DSC2, HSD17B1, HSPE1, MIR1266, HTATSF1, CDC42EP2, DGKE, NRTN, PLA2G12B, LRRN4CL, PLPP3, DNAL4, ATP6V0B, NFYA, NAGA, HMGXB3, RBM7, GCC2, CHRNA4, LARS2, ING1,
NDRG4, KIF16B, RCAN3AS, PATZ1, METTL17, OXNAD1, ISY1, PALM, FSBP, MTM1, MSH3, ANKRD36, ALG12, NXNL2, G6PD, ATP5F1C, LOC81691, ABCB7, IFT88, CCRL2, ATPAF2, GALNT6, PTPN3, LRRC59, CYP46A1,
CARD8-AS1, COMMD9, CDC42SE2, DNAJC25-GNG10, MYDGF, AIFM2, NRXN1, MYH15, PAX4, HTR5BP, FBRSL1, CMTR2, MIR138-1, FSD1L, DBNDD2, KLHL13, ASPM, ARL2-SNX15, PRR20D, FBXO16, IP6K2, NEUROG1, DENND3, CPSF2, EML3,
DUS1L, OXLD1, NRP1, FCGBP, PGC, EFR3B, INSM2, LINC00311, NUDC, BPIFA4P, ACHE, MSANTD2, DCUN1D2, CNOT3, ARHGAP23, HGD, FAM171A1, ATP1A1, NUGGC, MIR320A, PCDHAC2, NRSN1, EME2, REL, NFATC3,
LPCAT3, GRIA1, PLEKHF1, BRMS1L, ANLN, BLOC1S1, C4orf36, ID3, RASGRF1, AKAP12, BCAN, MIR181A2HG, CNN3, LIPH, CHMP1A, DRC2, PRELID2, MIR192, OCEL1, NCOA7, ADAM15, HSPB2, NELFCD, INTS6, MTERF4,
MYCBP2, RAB5A, PHETA1, BTG2, CLPTM1L, NUTF2, AP1S2, PRRG4, TIMCC, BAHCC1, P2RY2, FGFR4, FAHD1, FKBPL, CACFD1, CORT, CYCSP52, ADAT1, MVD, MRPS33, MTARC1, NUP107, KRR1, DNMT1, H6PD,
CDIP1, H2BC15, MIR219A2, ABHD18, NES, MIR591, PPCS, ECHDC1, DISP2, MRPL23, MIR3200, PTPN4, LOC100505767, FGF7P3, BOP1, CELF5, COL11A1, PPP3R2, LOC100289361, MIR615, DNM3, NUDT22, NWD2, DUSP23, JMJD7,
SPOUT1, FAXC, MIR199A2, CHD9, ACTMAP, LPXN, HSPD1, ANKRD54, CEBPB, ESR2, CACHD1, MIR548C, CERS5, OS9, PTPRT, IFIT1B, EPS15, GTF2H3, NXN, PFDN5, GPHA2, BASP1-AS1, BRD2, ARID1B, CTDSPL,
LGALS8, ADRA2A, GDPD4, LOC642236, DNASE2, EIF4A3, MAP2K7, PAQR7, DNAL1, PACRG, KCNA2, AOX2P, SNHG29, DAPK3, BLOC1S5, CD300A, HBG1, COL9A2, NUP88, DAAM1, NOPCHAP1, PRKAA2, IQCJ-SCHIP1, CARINH, GRIA2,
PARP3, LRP1, NME7, GFM1, MAGEA3, MIR3613, IMP4, CEP72, BABAM1, LRRC8E, MESTIT1, LOC100132891, CD44, PSMD12, FEZ2, ASTN1, CCNJ, LINC00207, HJV, GAST, HS1BP3, LVRN, NATD1, ARHGAP12, PSMD6,
CLCN6, PLSCR5, MIR7-2, ADAM9, NDN, MIR4505, FMO4, POMGNT2, MARCKSL1, SGF29, CD99L2, N4BP2L2, CNBD2, CLU, HAPLN3, CTSD, COL5A3, POLR2J, MIR376A2, ARPC5L, LYAR, ANAPC13, DGUOK, FRMD3, APPL1,
GALNTL6, LPCAT4, KCNN1, MYBPC3, PRAME, ACTN1, ADGRL3, FHL1, ASB16-AS1, HADHB, NPM3, CNOT11, KLHL42, PURA, PIBF1, FASN, NSG1, EIF2D, FAM220A, PSMA1, NT5E, ARHGAP11B, PAXBP1-AS1, DIS3L2, PANX3,
MRPS11, AADAT, HRH1, HNRNPA2B1, EXT2, ITGA4, PRXL2C, PART1, CEP128, IDH1, NDUFAF5, PRKCG, PDF, DENND2A, CRELD1, NUAK1, CHEK2, CRLF3, BASP1, CUL1, C9orf72, CNGA3, KTN1, DNAAF6, GPT,
PINX1, MOCOS, MIR4659B, FOXF2, PRPF19, INO80C, LINC02210, DDX47, MIR618, MACIR, AICDA, PTPN21, C1orf220, GPR108, ATG7, EDA2R, BIRC2, LINC00112, PSMB8, PIK3C2A, KLF15, LOC643923, LINC01599, CEP55, MTO1,
CSPG4, CCNA2, PIK3IP1, GNB1, CARF, KIF13A, LACTB, OTUD6B, HSDL2, PCOTH, CHCHD10, DBH, NDFIP1, C2orf80, PPP2R3B, POTEB, PLCXD1, EXTL1, TMEM94, PSMB3, MKRN1, MIR152, OSBP, DYNLT1, MIR26B,
ITGB3BP, ISCU, PABPC4L, FAM81A, LOC642846, CDK9, NLRP6, CTCF, PEBP1, EBAG9, FAM3A, FABP12, PTPRZ1, COPS5, CD58, COA3, MIR3944, GATA5, DEF6, CCDC134, PCK2, HNF1A, RAB10, DOCK6, ACAA1,
ATP1B3, P2RX1, DDX42, EIF2B3, EAPP, HOXC12, H2BC6, FANCA, HIP1, KATNA1, GABRA3, PRPS1, EPHA1, PSTK, INHA, ATG3, CCDC82, HNRNPD, CDK2AP2, DEPDC1B, PPID, LOC730101, HSD17B7P2, LOH12CR2, HTR1B,
GPC2, ENPP5, PCDHB15, PIAS3, CEACAM1, TRIR, FMNL2, C22orf46P, NKAPD1, ACAD9, PARVG, CAMK1D, PIK3R5, MOB1A, IRAG2, CEP95, ABTB1, FAM161B, PRUNE2, FCRLA, IFIT5, PPFIA1, PLAAT4, EFR3A, CRCP,
LINC01590, LRGUK, FOXI2, LOC729970, BCAP29, LRCH4, PSMB6, RAD51B, NR2C2AP, LOC284080, FBXO43, ANXA6, MIR663A, LARS1, PITPNB, ITGA1, AHCY, MED18, MAGOH, LOC646626, LOC151174, DTX3L, DNM1L, AHSA1, FBXO36,
KIF26A, ITPR1, DDX24, AP1M1, FLRT2, TRMO, MAML1, GPRIN2, ADAT3, DDIT3, PADI1, PSD4, BLOC1S1-RDH5, FAU, GPAT4, LOC728752, MANBA, GAPDH, NEFM, RABGAP1L, PLEKHA6, CHRNA9, ERG28, FAM204A, FOS,
TLCD3B, LOC93622, NFXL1, DNAAF5, MAPKBP1, PPFIBP1, MIR542, ANKRD13A, MRGPRE, RAB11FIP1, LIG4, ERCC8, FIG4, CARNMT1, CCNK, RALGAPB, MEIOC, PAFAH1B1, REEP2, PPP2CA, MRPL44, HSCB, NUCB2, DCAF16, CD14,
FLJ36000, DCAKD, KHSRP, MAP1A, ODC1, GARIN5A, ATXN3, RAPGEF1, PIEZO1, ANKRD63, CD63, NHP2, H2BC9, GSTO1, GNG12, MIR1908, MYLK-AS1, MIR19B1, H2AC14, H3-3B, HUWE1, ATG2B, PRND, ATF7IP2, NAA80,
CALR3, DYDC1, DHX9, BPNT1, CLIP1, NAXD, PPME1, CFAP53, EDNRA, ARL14EP, MIR4283-1, MIR4659A, MT1E, CDIN1, GEMIN5, IDH3B, BYSL, POU2F2, PTPRN, F7, PHF13, PIGY, PHKA1, DNAH1, MAP4K1,
POLE, LRRC75B, PEX1, PRR21, COMMD8, PRSS56, CENPO, RAD51C, DNASE2B, PSEN1, HARS2, GPRASP3, ATF6B, MARK4, RFX5, COPS9, LCP1, GCN1, ATP6V1D, CSF2RA, MACF1, APOM, FAM32A, LRG1, PPIL6,
C20orf144, HNRNPA1L2, PADI3, BRWD3, PARN, NRBF2, CPEB3, DNAJA1, MED29, MRPS35, KIAA1549, DNAI2, MIR497HG, MIR23A, BTBD17, ANO2, PPP1R12A, NDUFB11, FAM74A3, ACO2, AATF, HIVEP3, PDCL3, H4C4, MIR376B,
MIR499A, H3C11, DYNC1LI2, GPI, CDC42BPA, PDSS2, FZD9, PDE8A, C14orf39, PRPF4, RALGPS2, MTX3, ARNT2, PCF11, CALCRL, DRAM2, GPR141, QTRT2, ATP8B1, HSF2, GBP1P1, PDE9A, C19orf53, MIR1287, CLSTN3,
MLX, OR4S1, CHD3, PHLDB3, ARHGAP18, MIR3529, IER2, CARHSP1, NAA16, RAB7A, FAM86B1, PLD6, ADAMTSL4, NOLC1, C1orf198, H2BC5, KRT86, LMBR1, ECEL1, MRPL50, FASTKD2, PYROXD2, DCTN2, CTBP1, ACO1,
F2RL3, LSM5, DCTD, KCNJ6, EXOC3-AS1, DCAF17, C17orf100, PEX5L, PTMS, GTSE1-DT, ELOVL2, EPN1, MGAT5, DHX33, MIEF2, MRPS30, LIG3, ADPRH, CACNA1E, HSPE1-MOB4, CZIB, DNTTIP1, GPSM2, OCIAD2, GRM2,
MAP2K1, DAP, KCNA4, ALG14, KALRN, NRG2, BID, CORO7, INHBE, DNAH7, JMJD4, RAET1G, PTPRJ, MIR148A, ORM2, NIBAN2, PHOSPHO2, ARSI, EPCIP-AS1, KRT81, ADIPOR2, PPP2R5E, OTUD5, BPTF, PUDP,
LOC729603, CCDC137, LINC02875, NMRAL1, DAND5, PRICKLE3, MKKS, IFRD2, AGO3, PLD3, CGAS, ADGRG5, CSTF2T, GTPBP1, FXYD1, AMBP, NSMCE4A, ARL2BP, POLB, JMJD8, PPP1R26, ZNF22-AS1, MIS18BP1, EHD2, FBXO9,
LAMB3, FAM86EP, ABCB10, HOTTIP, NET1, LOC152225, NKAIN2, KCNQ2, AMER1, CYP26B1, BMP2K, PNP, NAPSB, NKX6-3, GK, B4GALT6, MARCHF1, LINC00305, MRPS18C, C1orf74, COPS7B, FRA10AC1, ANKHD1, LCA5L, FRY,
HMX3, ARL6IP6, CDK12, OLFM2, GUF1, BBOF1, H2BC8, TIMM29, BCL7A, FAM163A, CRNKL1, ITGB1BP1, CCDC66, NTSR2, CCSER2, MYOCD, INO80E, CDS2, PPP1R3C, GYG1, ADORA1, A2M, ASH2L, CTSV, PCSK9,
GREM2, EIF3H, C1orf216, MAPK14, CLN6, CARD9, ACBD5, CEP57, ABLIM2, HAND2-AS1, FHAD1, LINC00235, KIT, DGCR6L, RC3H2, BOD1L1, PRAM1, CBR1, NPTXR, CLDN1, POLR3A, MATN1, ABCC6P1, LOC100130950, GGT7,
CLYBL, ARSK, MED27, P4HTM, CPSF1, HTR2C, APOOL, CATSPER2, GPKOW, MUS81, FUT4, PTPRR, CDK5RAP2, MYO18A, PLIN2, KRTAP5-5, MIR1244-1, EIF5A, KRT13, KHDRBS2, DCAF5, LYRM4, PTGER3, GPCPD1, FBLL1,
CCND1, PRR14L, MIR4493, YWHAH-AS1, NT5DC1, CLTCL1, POFUT3, C2orf68, MIR30A, RHEX, LYPLA2, CWC22, LRRN4, KIF1B, MADD, NOB1, CDKL3, DRAP1, MAK, IRAK1, CFAP70, DAD1, HS3ST1, ITFG1, POMGNT1,
ARHGEF17, LOC653486, ASB8, PWP2, GTPBP6, PTPA, CSMD2, NBR2, MIR4651, PRIM2, MEAF6, PKM, BCR, MIR4516, PTPRN2, PLXNA3, DCLRE1C, FAM43B, MAN1C1, LRFN2, JRKL, RAB22A, CD274, PCCA, RAD51,
GYPE, FAM43A, CEBPG, NR2F1, GMPPB, LRRC30, CCDC71L, HOXC10, H2BC1, FLJ44635, B3GNT3, LRRK1, RAB9A, DNALI1, DYNC2H1, PLGLA, MED4, EIF4A2, FOXN4, RUMY1, PSMB10, CPNE7, CDC42BPG, ENSA, DCUN1D3,
MIR3153, MIR31HG, GADD45B, MIR144, FAIM2, FAM120B, KRI1, CD24, CCDC191, B4GALNT4, PSD3, AZI2, EPB41L1, CLINT1, CPT1C, PMPCA, DTD1, MAPRE1, PNMA1, PAK4, ADARB2, PPP3CA, MESP1, CACNA1H, KAT7,
ASB17, R3HDM1, CASK, MAP1LC3B2, FBXO32, PLA2G2C, ARK2N, EMBP1, ACTL7B, POLR2J4, MT2A, IFNGR2, ACTN4, MYRIP, CES3, GIPC1, CHL1, PPP6R2, PJVK, DHCR7, GLYATL3, NPHP3, FLII, NUDCD3, NOTUM,
FXYD6-FXYD2, ALDH3A2, BCKDK, ANAPC10, MSRB1, CBX3, ITIH3, DDRGK1, CCNY, AGPAT4, LINC00261, CEP70, PODXL, KRTAP10-2, CDK5, ALDH16A1, COG4, ANKHD1-EIF4EBP3, MRPS9, NFIA, FRAT2, PRNP, MGC45800, FOXR2, NT5C3B,
NDE1, CLCC1, COA8, EFNA1, C2CD4A, ARHGAP17, MIR3184, COG8, IL17D, BLOC1S6, CACNG2, FLJ22184, KRTAP9-3, MICU3, APOC1P1, ATXN7L1, LOC284023, CACNA2D2, PPFIBP2, LOC286190, EXOC4, CDPF1, MRPL51, P3H4, HINT2,
IL17F, MIR1469, FAM178B, BAIAP2L2, GPR135, GSDME, HMMR, POLA1, SAMTOR, CPNE3, MIR622, CDC25C, EXD3, BAG5, PDS5A, MYO1E, MYEF2, CTSA, PEX12, PDIA5, RAP2C, IRX3, BRINP2, ELOVL1, C18ORF21,
NME1-NME2, ALK, CNOT10, EFCAB6, NFATC4, F2RL1, DLEU1, LRRC34, NPAS1, IL21R, RIDA, ETHE1, ATAD2B, ANKRD10, CEP170, CAMK4, MYH9, BOLA1, DISP3, CSAG1, ADGRA1, MRPS28, MAP3K14, SAXO6, MEX3D,
LOC100133091, NPNT, MIR125B2, GCA, CHN1, PFKFB3, PROK2, LONRF1, CDKL2, MIR4732, MIR4323, LY6K, ECPAS, CANX, MIR663B, CRNDE, MDGA2, DSP, GPM6A, GINS3, DUSP2, MRPS18B, DIAPH1, EIF1AD, HMCES,
FIMP1, MED11, APH1B, BTG1, NXF1, EFNA5, IFITM10, CDC14A, BTBD3, ARG2, CAPN7, FBN2, LOC100289495, OCRL, EML6, MDFIC, NR2F2, RBMS3, MIR4519, AMN, CEP41, FHIT, NOP14-AS1, LOC729506, ADRA1D,
ACP5, PHACTR4, CDKN3, ACBD3, BORCS6, MBP, ACSM2A, QRFP, CENPU, MIR146B, NGEF, RBP5, LIN7B, DNAJC18, IDNK, CKAP2L, GUSBP11, TMEM268, PDZRN4, MED10, MSI1, CXCL12, KCNJ5-AS1, BAK1, HDX,
CFAP68, LINC00485, ELP6, NAT10, LOC729609, ARFIP1, LOC439994, RAB39A, AIP, CYBA, RBPMS, MIR3167, PDE2A, CHUK, ADPGK, LZTS2, HAVCR2, LPCAT2, PGD, MIR4434, KIAA0930, LILRB1, NUDT7, SLC67A2, LRRC4,
GUCA2B, ATP2C1, NAT14, DBX1, PTPRU, PLD4, DPH6, NEDD8-MDP1, PSENEN, ZFTA, CENPK, IKBIP, IKZF5, PSMC5, MIR4470, MAP2K5, BMPR2, METTL4, CPEB1, NPM1, IRF9, DNAJB3P, GRM8, GLI4, CASP3,
NUDT16L2P, DYRK1B, NOL9, APH1A, RAP2A, ABT1, INTS4P2, ATAD3B, MICAL3, FBXO4, CNOT6, MOAP1, EGOT, HOXA11, MEIS3P1, NR1H4, ARL9, GJC3, ABO, BORCS5, RBCK1, PYY, JMJD6, MECP2, PCDHGA6,
HDGFL3, FUT7, ACTL6B, H2BC4, MAT2A, EPHB6, AKAP9, NDRG1, ANXA8L1, PRKX, AQP8, BAHD1, PES1, LIG1, NDUFAF3, HEMGN, DOCK1, ERGIC3, GLT8D2, ITGB8, PSME2, PROCR, CTTNBP2, FBXL9P, MEIG1,
CUL7, MARS2, AFTPH, ACSL1, MIR155HG, OPRL1, OPHN1, ITGAL, ABAT, CSE1L, KCNG3, R3HCC1, CYP26A1, C8orf76, AGPAT5, CENPE, ACSS2, GLE1, HAUS7, RBFA, PIM3, ALPL, EPS15L1, ARID2, PHYKPL,
DPH3, JAM2, FOXQ1, PFKFB4, NIPAL3, CRYZL1, LOC728743, METTL24, KIAA0232, EIF6, FDX2, PROSER2, NKIRAS1, CAPN5, RESF1, ADGRF3, APBB3, ESF1, ATP6V1B2, MAP3K13, ANKRD18A, NTPCR, MIS18A, AKT1, SNU13,
MIR1245B, GBE1, CAPN15, CISD3, DDX56, F2RL2, ELF1, PAPOLA, GNAZ, SHISAL2B, PNKP, DTWD1, GCAT, PLEKHJ1, MEIS3, GRAMD1A, ATP10D, HELZ2, HHAT, CEACAM16, ARPIN, GINS4, HCAR1, PAFAH1B3, COA4,
ASL, THAP12, RABL2B, PI3, AP2A2, GNB4, FAM86C2P, IL16, CREM, METTL6, CRELD2, AQP5, PCDHA4, CFAP97D1, NVL, ABRAXAS2, NDUFA10, PCDH12, MARCHF8, MIR4536-1, KIF13B, KRTAP10-5, RASGRP3, LOC153684, PLXNB1,
ODF2, SACK1D, IMPA1, BANF1, DOP1A, CEP63, CIBAR1-DT, EDC3, HGH1, TASL, FLYWCH2, EXOC3L4, CGB7, ATP9B, PRTN3, FXR2, POLR3F, GABARAPL1, ASTN2, MIR1251, MLLT11, PRR19, DDX20, FEM1A, ARF1,
EYA1, CHN2, KCNN4, OR52W1, KRT36, CFP, NOC2L, KEL, PRR35, PMP22, CARM1, KDM5B, PIGK, BTAF1, PI4K2A, HES1, RASSF7, GAS2, KCNJ2, HSD17B7, DEXI, ABCC8, MIR4523, ALDH1A1, NCKAP1,
MIR526A2, MIR4531, LOC100506713, STN1, CLEC17A, PRPF8, ARHGAP35, MIR145, LYL1, MAGEA12, RELB, FNDC8, KRTAP10-11, DDIT4, ASGR1, MIR184, CPA5, MAP2, LDOC1, IGFLR1, MIR3147, NHLH1, ARHGEF19, REXO1L1P, HIRA,
GARNL3, ORC5, FSTL5, BBIP1, LINC00313, MIR4435-1, MRPL47, PITHD1, WASHC4, PKNOX1, PIGA, GPR6, IL13RA1, BMS1P4, CCNE2, NACC2, MVP, ASAH1, GSTO2, ANO10, AMPH, CHURC1-FNTB, CARD19, PEX19, MARVELD3,
LOC100506804, MRPL21, CYP4X1, DTHD1, GSS, PPARGC1A, MICU1, NOS3, SNORC, DHX36, MIR4322, DDX31, KLF7, MIR1292, NSF, ERCC6L2, GCDH, PCGF1, AMT, MMP15, HAR1A, PATL1, KRTAP10-6, BAIAP2, AK3,
PCDHB16, ANKRD26, PSEN2, MAPK7, MIR636, MIR124-2, ADPRM, EIF4EBP1, LOC100128239, POLR2H, LDHD, HPRT1, KHDC1, C11orf86, DUX4L7, CFAP161, B3GLCT, FABP5P3, POLR2L, PPP2R5B, CELF3, HCRTR2, HSF4, BUD31, LOC100506023,
PRCD, ABCF3, PPP1R13L, MPG, AK1, PATL2, HSPA13, CLDN11, JPH3, NFU1, EIF4G1, PRMT2, PAIP1, ARGFXP2, HERC2P7, CYP20A1, GRM3, ICAM4, ELL2, CHPF, LMCD1, ACTRT3, LUZP1, LAT2, PET117,
PASD1, CACNB2, C8orf33, KIF22, COG6, C16orf95, AVPI1, CTTNBP2NL, RASIP1, BCAS3, CDR1, MANEAL, ARPC4, FAM174A, IFRD1, MYCNOS, C1orf159, H2BC20P, HERC2, LRRC55, AMPD2, HSP90AB1, HELB, SHLD2, RARRES2,
ABHD16A, GLRA4, QTMAN, LOC145783, GLIPR1L2, EHMT1, CDK1, CLGN, KNL1, ANAPC11, FHL2, GXYLT2, CHST2, LRIT3, COG3, LRRIQ1, FRMD6-AS1, DCTN3, GFI1B, PLAT, BANK1, POFUT4, ATRIP, HSD17B14, DIS3,
HIKESHI, EGLN1, PLA2G15, APTX, PRAC2, NFATC1, ANKRD1, FNIP2, PTOV1, HSPG2, LRBA, HYAL3, IRAK4, LOC643201, ILRUN, PCED1A, MIR671, AQP10, GALNT14, NR1H3, BFSP1, COA1, GOLGA1, GOLT1B, PORCN,
PLCXD2, ARHGEF28, PDE4D, PCDHA3, AGAP2, LINC00173, FGF21, MIR3064, LOC221122, IRF1, CYP2S1, PRDM11, PDLIM4, CHI3L2, GUCY1A2, MB21D2, CSK, RCOR3, ERP44, ATM, ANXA7, P2RX6P, CLPP, MAN2A1, LOC100507377,
ANKS3, KLHL26, GSTA4, B3GAT1, ERCC6L, PALD1, NPM2, APOH, KLHDC2, LOC730668, CIITA, FANCD2, PCDH17, C2CD3, DCAF6, RETREG3, GABRA5, FTCD, KLF2, DNMT3A, LOC100240734, NECAB3, FSAF1, PITPNA, PRPF38B,
EYS, PDIK1L, HTRA2, CRY2, DNAAF8, FAM86DP, IRF2, ATG14, MIR3919, MIR24-1, DENND1B, GULOP, MMAA, COL27A1, PPIC, LOC339874, LRP4, FBXL3, LRRC58, ATP9A, GPR12, POU3F3, LINC00482, HBEGF, PSMD9,
DICER1-AS1, MIR299, MYSM1, MELK, PTCD2, PLPPR5, MIR4482, CXCR3, POLR1G, PTCH1, CDR2, AKAP17A, COG5, CACNG7, LLGL2, JPX, OSTC, AHCYL1, NGFR, AGAP3, EIF2AK1, FAM162A, LOC100129361, LOC100268168, NUP153,
FAHD2A, OSR1, ACVR2A, MIR4639, PXK, MAF1, IRS1, FAM193B, PGBD5, GUSBP2, H4C14, FA2H, KNSTRN, PI4KB, NPHP4, PSMA5, NRF1, GFRA4, KIAA2013, GOLM1, ABCC10, MIR23AHG, CIRBP, ABCA1, MYO5A,
FMR1, RAB30, GATAD2A, ADGRB2, CKAP2, PIGF, EHD3, BANP, MIR4530, MRPS25, DGCR6, RETSAT, LGALS9, LOC100287036, ITPK1, PHB1, KIF2A, CYB5R4, MIEF1, NSUN4, CTNNA1, INSRR, CALD1, NLRP3, NAA60,
MIR30C1, BRIX1, IGF2BP2-AS1, HIC2, ATP5F1A, INA, GDF10, HINT1, KRTAP9-8, LOC286367, LOC100128164, POLR2D, KIFC2, FKBP10, NDUFB6, NR4A2, MRPL33, PVT1, NR1D2, ACY1, INSIG2, KPNA6, CLSTN2, GFRA1, PLVAP,
ITM2A, ANGEL1, NDUFA7, IGFBP5, CDK5RAP3, AAMP, H3C12, C3, FBXW2, PALM2AKAP2, CNPY2, IGFBPL1, DNA2, AKAP7, PCGF3, AGRP, KLB, EFCAB7, NDNF, FRMD1, DAXX, CDC42EP3, LOC728739, PCLO, GPBAR1,
PLCB3, PTGES, PEX14, ATRX, ATP5MF, MEF2A, CIAO1, ARL6IP1, KCTD20, KLHL36, LSR, GRSF1, LYRM7, MED22, DOCK9, PPIL2, PNRC1, EPC2, RAPGEF3, KPNA3, CYSTM1, EEF1G, LOC100131496, EIF2B5, NALF2,
ACOT1, FGF5, CFAP43, CLEC2D, ACVR1C, CLSTN1, PDLIM1, ORMDL1, BAG2, PEX6, NETO2, COL12A1, METTL3, FRMD7, CSNK2A1, AGFG2, MAP3K1, HACE1, KRTAP4-5, ARMC8, HIC1, PRKCSH, PYY2, PTPN2, GTPBP8,
NDUFS5, CHRNA3, MYB, DZIP1, PREB, AFAP1, RAPGEF6, EXOSC10, CRY1, ANKRD49, DNPH1, DUSP18, OAS1, CDH22, CREB3L1, NSUN2, OTUD7A, NPDC1, FBXL20, LANCL2, EIF2S2, GTF2I, BRD7, KIF9, ANKRD28,
FBLN2, AMN1, FOXB2, CLIC4, EFCAB14, LOC286094, MIEN1, GOLGA8B, OTUD1, MIR4794, QDPR, NPAS2, DHX29, ACAA2, CNR1, CBX3P2, EMP3, NDUFA1, NDUFAF1, GUSBP1, LOC100287042, KIAA1191, MRPL35, FAM226A, CYP2U1,
NUP54, TSPOAP1, MIR193A, LOC646862, PIGU, OR52A5, ELAPOR1, APOL4, TCIM, NME3, GRM5, MARK1, HDAC11, IL24, PERP, PNMA8A, MTERF2, EPHA2, CCDC126, CBX5, RARS2, FLI1, MIR4684, KIFAP3, GUCD1,
FOXN2, COL4A2, CCDC83, HMGA2, JAG2, PIERCE1, NEFH, PAQR9, B3GALT6, ACBD7, IL11, AIMP1, GPX3, MPI, ANGPTL8, HACL1, GNB1L, ALDH7A1, GPD2, GPR148, C20orf204, FAM171B, COPS7A, OPCML, CCDC47,
MED13, CNPY4, APOC3, CLVS2, APLP1, MIR196A1, CSTB, CELF4, RIPOR2, ANKRD13D, DTX3, OR5B21, ANK1, AP3S1, IKZF4, ARIH1, RASGRP2, NLE1, ALG11, PCNA, CHRM4, GAGE12I, NUP133, CAPZA1, CHIC1,
GPR162, MROH8, CTSH, ENTREP2, INPP1, NDUFS1, ARID1A, CASP9, ACP7, NIBAN1, GRK3, CASTOR2, POPDC2, PAWR, PRTG, PRKCB, KLF12, LOC285484, PGBD2, MSANTD4, ANKRD34A, DNAJC3, MAN1B1, MTAP, PAPSS1,
CTU1, FAM138E, LYSMD1, NOP9, IGF1, AFF2, LOXL3, PRPSAP2, LRRC4C, GRIN2B, EML5, BAD, HNRNPKP3, FPGS, POLD4, GAGE1, FTH1, HAND1, DECR2, PLK4, KCNN2, NR1H2, CACNA2D1, KDM5C, HELZ,
IQCE, NSUN5, NLRP14, FOXM1, MRPL37, NANOG, MDM4, PGGT1B, PPP2R5D, TNFRSF10A-DT, FAIM, BCO1, HEBP1, ASB5, FICD, HS3ST2, IRF7, EHHADH, AFF3, HEATR5A, CXCL2, LEPROT, MRPL20, ENOX1, COL18A1,
CENATAC, RAB11FIP4, DDT, PDGFA, MIR3618, TMEM131L, CARMIL3, CLMP, KCNK5, FNTB, CENPS-CORT, ABHD17A, LRRC23, POPDC3, CLASP1, BHLHA9, ADGRG6, CYP3A5, AP1G2, RAB6B, HASPIN, NOSIP, APOC1, IDUA, PGGHG,
AARS2, MIR4492, PPP1R12B, MFSD8, COA6, NCDN, DPP6, KLHDC4, ARHGAP5, PGAM5, GPS2, CPLANE1, PLK2, PLPP1, GOPC, E2F7, PLS1, EPOP, COL15A1, ASXL1, RAD54B, FAM53A, C11orf96, DHRS4-AS1, MIR4733,
NSUN5P2, KRTAP9-9, OGFOD2, DNAJB2, PUS7L, NECTIN2, FBXO34, IFT172, LOC643339, DNM3OS, ASCC1, B3GNT9, CDADC1, DMTF1, CXCL8, NKAIN3, EFHD1, CEP162, NFS1, FBXO11, KLK7, PCDH8, NFYC, CCDC92, EEA1,
MCL1, PHF19, LOC100507217, ISCA2, HYKK, CDH12, CFAP65, PREPL, PANX1, METTL15, POLD1, GOLGA4, CWC15, PLEKHG5, DDX19A, CYBC1, LINC01600, MOB4, LINC01587, MAGEF1, PER2, DGCR8, GLRA1, ASAP3, PPP2R5C,
PRIM1, DOCK7, DMWD, RAB17, MPHOSPH9, MYCN, GLTP, ELK1, IFT38, PTPN11, FBXO28, CNOT2, MCRIP2, NFRKB, CA5A, FAM161A, MYADM, H2AC7, CCDC159, ANGEL2, DAB2IP, RELN, EPM2A, BACC1, RAC2,
NSMAF, NARS2, POLRMT, APOL1, PRDX2, DCP1B, NIPBL, CLCN3, AGRN, CREG2, PAG1, GRINA, KRTCAP2, IQSEC1, POP4, MPZL3, CYTH3, MRPL17, PPARGC1B, ELP4, INO80D, HS6ST1, ACAD8, FAM78A, MIR3128,
AHNAK2, EIF2B4, NUCLEOLIN, HBA1, RAB27A, MOGAT1, LOC100422737, FAM110C, MIR3912, NCK2, WASHC3, ATOX1, EMC1, PLCG2, C8orf58, DDX11, RFX3, MEX3B, DARS1, GPR132, MIR4731, GPR173, CIDEC, IER5, ANKRD18B,
EVI5L, BICRA, ACADL, FBN1, PYCR1, FECH, ANKRA2, KPNA2, CPSF3, NDUFS2, AURKAIP1, PPP6C, PDE4A, ACAD10, NEUROG2, H2BC13, ETFA, INF2, PKD2L2, LIFR, CCNQ, MGAT3, POM121L2, B4GALT5, HABP4,
NOXO1, PCDHA1, H3C1, AMD1P2, CDYL2, LOC642361, MED13L, GUSBP3, ATF6, PRR29, RDH10, COMMD10, RAB9B, PEX16, POM121, GPR87, CFD, CAVIN3, APBB1IP, LZTS3, PSPN, MRPL42, CEP20, MRPS26, DIAPH3,
HAS3, LAMB2, LAMA1, PSMB2, DDX54, HOXC11, BOD1, PHF11, LCOR, PCDHB2, GLI1, CUEDC1, CPM, LIPC, OAS3, LTA4H, HIBADH, AANAT, APOE, IGSF3, EPN2, LTB4R, KCTD7, BTBD6, DYRK3,
NTS, H2BP1, TENT2, NIPA2, H4C6, GDAP2, ACADM, ANKRD39, EDF1, PRXL2A, ATP6V1F, PLCB4, LRFN5, MIR4462, ATP2B4, HDAC4, AIRIM, PNISR, MRPS5, TMT1A, PDK3, POLE2, OGFR, FBXO46, FAM234A,
PLCZ1, DIP2B, DCSTAMP, DSCC1, C6orf120, BTK, MERTK, RBBP6, PYCR3, MIR4283-2, ARRDC3, RCBTB1, ARL4C, PTBP2, CTSB, ATG9A, BARX1, FZD1, PSMD14, DNAJB8, POLQ, OR10A4, MYRF-AS1, GINM1, ADCK5,
PYCARD, MTRFR, MYD88, ENKUR, CSNK1A1, ADISSP, HECTD1, LETM1, NCKAP5L, CCDC14, CASP7, NAA35, FBXO47, EFNB1, ASF1B, MAGEE1, CYP4F30P, IL10RA, NEAT1, KRT71, ECH1, MTCH1, ERGIC2, PSTPIP2, ADRA1A

Link: http://www.ncbi.nlm.nih.gov/gene/5978
